Organism: Homo sapiens
Source: CellMarker 2.0
Tissue: Endometrium
Condition: normal

Marker genes (16):
- ALCAM (activated leukocyte cell adhesion molecule): reported as CD166; experiment (PMID 28761446)
- CD34 (CD34 molecule): experiment (PMID 21623195)
- CDH5 (cadherin 5): reported as CD144; experiment (PMID 21623195)
- ENG (endoglin): experiment (PMID 28761446)
- HLA-ABC: experiment (PMID 28761446)
- KIF4A (kinesin family member 4A): reported as KIF4; experiment (PMID 26568058)
- KIT (KIT proto-oncogene, receptor tyrosine kinase): reported as CD117; experiment (PMID 21528491)
- LGR5 (leucine rich repeat containing G protein-coupled receptor 5): experiment (PMID 29648645)
- Musashi-1: experiment (PMID 21623195)
- NANOG (Nanog homeobox): experiment (PMID 21528491, 26568058)
- NT5E (5'-nucleotidase ecto): reported as CD73; experiment (PMID 28761446)
- PECAM1 (platelet and endothelial cell adhesion molecule 1): reported as CD31; experiment (PMID 21623195)
- POU5F1 (POU class 5 homeobox 1): reported as OCT4; experiment (PMID 21528491, 21623195, 26568058)
- SOX2 (SRY-box transcription factor 2): experiment (PMID 26568058)
- SSEA-4: experiment (PMID 21528491)
- THY1 (Thy-1 cell surface antigen): reported as CD90; experiment (PMID 28761446)

Cell type: Stem cell, Endometrium
Cell Ontology: CL:0000034
Papers: Plasticity of human menstrual blood stem cells derived from the endometrium. Journal of Zhejiang University. Science. B 2011 (PMID 21528491) | Stem cells in human endometrium and endometrial carcinoma. International journal of gynecological pathology : official journal of the International Society of Gynecological Pathologists 2011 (PMID 21623195) | Characteristics of Human Endometrial Stem Cells in Tissue and Isolated Cultured Cells: An Immunohistochemical Aspect. Iranian biomedical journal 2015 (PMID 26568058) | Characteristics of Human Endometrium-Derived Mesenchymal Stem Cells and Their Tropism to Endometriosis. Stem cells international 2017 (PMID 28761446) | Does human endometrial LGR5 gene expression suggest the existence of another hormonally regulated epithelial stem cell niche?. Human reproduction (Oxford, England) 2018 (PMID 29648645)
